microRNA set: membrane protein intracellular domain proteolysis (GO:0031293)
Species: Homo sapiens
Database: miEAA, GO Annotations indirect mature

microRNAs (322):
hsa-let-7c-5p, hsa-miR-106a-5p, hsa-miR-10a-5p, hsa-miR-1180-5p, hsa-miR-1193, hsa-miR-1197, hsa-miR-1200, hsa-miR-122-5p, hsa-miR-1226-3p, hsa-miR-1228-3p, hsa-miR-1247-3p, hsa-miR-1252-3p, hsa-miR-1256, hsa-miR-125a-5p, hsa-miR-126-3p, hsa-miR-126-5p, hsa-miR-1271-5p, hsa-miR-1277-5p, hsa-miR-1278, hsa-miR-1290, hsa-miR-1304-3p, hsa-miR-1306-5p, hsa-miR-130a-3p, hsa-miR-1321, hsa-miR-1324,
hsa-miR-1343-3p, hsa-miR-1343-5p, hsa-miR-138-2-3p, hsa-miR-140-5p, hsa-miR-142-3p, hsa-miR-142-5p, hsa-miR-144-3p, hsa-miR-145-5p, hsa-miR-146a-5p, hsa-miR-148a-3p, hsa-miR-149-5p, hsa-miR-15a-3p, hsa-miR-15b-5p, hsa-miR-16-1-3p, hsa-miR-16-5p, hsa-miR-17-5p, hsa-miR-1827, hsa-miR-183-5p, hsa-miR-185-5p, hsa-miR-186-5p, hsa-miR-18a-3p, hsa-miR-190a-3p, hsa-miR-1910-3p, hsa-miR-1913, hsa-miR-1915-3p,
hsa-miR-193b-3p, hsa-miR-1972, hsa-miR-1976, hsa-miR-19b-3p, hsa-miR-203a-5p, hsa-miR-205-3p, hsa-miR-21-5p, hsa-miR-211-5p, hsa-miR-2110, hsa-miR-214-5p, hsa-miR-218-5p, hsa-miR-219b-3p, hsa-miR-223-3p, hsa-miR-2355-5p, hsa-miR-2392, hsa-miR-23a-3p, hsa-miR-23a-5p, hsa-miR-23b-5p, hsa-miR-24-3p, hsa-miR-2467-3p, hsa-miR-2682-3p, hsa-miR-26b-5p, hsa-miR-29a-3p, hsa-miR-29b-1-5p, hsa-miR-29b-3p,
hsa-miR-29c-3p, hsa-miR-302a-3p, hsa-miR-302a-5p, hsa-miR-302b-3p, hsa-miR-302c-3p, hsa-miR-302d-3p, hsa-miR-302e, hsa-miR-302f, hsa-miR-30a-5p, hsa-miR-30b-5p, hsa-miR-30c-1-3p, hsa-miR-30c-2-3p, hsa-miR-30c-5p, hsa-miR-30d-5p, hsa-miR-30e-5p, hsa-miR-3116, hsa-miR-3135b, hsa-miR-3150a-3p, hsa-miR-3158-5p, hsa-miR-3159, hsa-miR-3160-3p, hsa-miR-3173-3p, hsa-miR-3174, hsa-miR-3175, hsa-miR-3178,
hsa-miR-3192-5p, hsa-miR-3195, hsa-miR-3197, hsa-miR-3202, hsa-miR-324-3p, hsa-miR-329-3p, hsa-miR-335-5p, hsa-miR-339-5p, hsa-miR-33a-5p, hsa-miR-34a-5p, hsa-miR-3612, hsa-miR-362-3p, hsa-miR-3646, hsa-miR-3652, hsa-miR-3655, hsa-miR-3674, hsa-miR-3678-3p, hsa-miR-3689d, hsa-miR-372-3p, hsa-miR-373-3p, hsa-miR-375-3p, hsa-miR-377-5p, hsa-miR-378a-5p, hsa-miR-3940-5p, hsa-miR-3941,
hsa-miR-422a, hsa-miR-425-5p, hsa-miR-4257, hsa-miR-4264, hsa-miR-4271, hsa-miR-4279, hsa-miR-4284, hsa-miR-4324, hsa-miR-4428, hsa-miR-4430, hsa-miR-4433a-3p, hsa-miR-4450, hsa-miR-4477b, hsa-miR-4485-5p, hsa-miR-4495, hsa-miR-4507, hsa-miR-450a-2-3p, hsa-miR-451b, hsa-miR-4520-5p, hsa-miR-4528, hsa-miR-455-5p, hsa-miR-4649-3p, hsa-miR-4650-5p, hsa-miR-4665-3p, hsa-miR-4666a-5p,
hsa-miR-4695-5p, hsa-miR-4697-3p, hsa-miR-4722-3p, hsa-miR-4724-5p, hsa-miR-4725-3p, hsa-miR-4726-3p, hsa-miR-4733-3p, hsa-miR-4739, hsa-miR-4740-3p, hsa-miR-4743-5p, hsa-miR-4746-3p, hsa-miR-4747-5p, hsa-miR-4756-5p, hsa-miR-4768-3p, hsa-miR-4772-3p, hsa-miR-4785, hsa-miR-4799-5p, hsa-miR-489-3p, hsa-miR-491-5p, hsa-miR-498-5p, hsa-miR-5000-5p, hsa-miR-5007-3p, hsa-miR-5011-5p, hsa-miR-504-3p, hsa-miR-5091,
hsa-miR-5093, hsa-miR-515-5p, hsa-miR-5192, hsa-miR-5196-5p, hsa-miR-519a-3p, hsa-miR-519b-3p, hsa-miR-519c-3p, hsa-miR-519d-5p, hsa-miR-519e-5p, hsa-miR-520a-3p, hsa-miR-520b-3p, hsa-miR-520c-3p, hsa-miR-520d-3p, hsa-miR-520e-3p, hsa-miR-532-5p, hsa-miR-541-3p, hsa-miR-543, hsa-miR-544b, hsa-miR-548a-3p, hsa-miR-548a-5p, hsa-miR-548ab, hsa-miR-548ad-5p, hsa-miR-548ae-5p, hsa-miR-548ak, hsa-miR-548am-5p,
hsa-miR-548ap-5p, hsa-miR-548aq-5p, hsa-miR-548ar-3p, hsa-miR-548ar-5p, hsa-miR-548as-5p, hsa-miR-548au-5p, hsa-miR-548av-5p, hsa-miR-548ay-5p, hsa-miR-548az-3p, hsa-miR-548b-5p, hsa-miR-548bb-5p, hsa-miR-548c-5p, hsa-miR-548d-5p, hsa-miR-548e-3p, hsa-miR-548f-3p, hsa-miR-548h-5p, hsa-miR-548i, hsa-miR-548j-5p, hsa-miR-548k, hsa-miR-548l, hsa-miR-548o-5p, hsa-miR-548w, hsa-miR-548y, hsa-miR-551b-5p, hsa-miR-5580-3p,
hsa-miR-559, hsa-miR-5590-3p, hsa-miR-5695, hsa-miR-5702, hsa-miR-5739, hsa-miR-574-3p, hsa-miR-580-5p, hsa-miR-590-5p, hsa-miR-603, hsa-miR-6073, hsa-miR-6086, hsa-miR-6132, hsa-miR-622, hsa-miR-627-5p, hsa-miR-633, hsa-miR-635, hsa-miR-642a-3p, hsa-miR-642b-3p, hsa-miR-6499-5p, hsa-miR-650, hsa-miR-651-5p, hsa-miR-6510-5p, hsa-miR-6511a-5p, hsa-miR-654-5p, hsa-miR-660-3p,
hsa-miR-661, hsa-miR-663a, hsa-miR-665, hsa-miR-6727-3p, hsa-miR-6728-3p, hsa-miR-6731-5p, hsa-miR-6742-3p, hsa-miR-6747-3p, hsa-miR-6748-3p, hsa-miR-675-5p, hsa-miR-6758-5p, hsa-miR-6763-5p, hsa-miR-6764-5p, hsa-miR-6765-5p, hsa-miR-6769a-5p, hsa-miR-6769b-5p, hsa-miR-6774-5p, hsa-miR-6778-3p, hsa-miR-6780b-5p, hsa-miR-6781-3p, hsa-miR-6783-3p, hsa-miR-6783-5p, hsa-miR-6788-5p, hsa-miR-6790-3p, hsa-miR-6792-5p,
hsa-miR-6796-3p, hsa-miR-6799-5p, hsa-miR-6807-5p, hsa-miR-6808-5p, hsa-miR-6810-5p, hsa-miR-6821-3p, hsa-miR-6822-3p, hsa-miR-6825-5p, hsa-miR-6836-5p, hsa-miR-6839-3p, hsa-miR-6840-3p, hsa-miR-6843-3p, hsa-miR-6848-3p, hsa-miR-6851-5p, hsa-miR-6852-5p, hsa-miR-6857-5p, hsa-miR-6872-3p, hsa-miR-6878-5p, hsa-miR-6890-3p, hsa-miR-6891-5p, hsa-miR-6893-5p, hsa-miR-7114-3p, hsa-miR-7160-5p, hsa-miR-744-5p, hsa-miR-7515,
hsa-miR-760, hsa-miR-769-3p, hsa-miR-769-5p, hsa-miR-7854-3p, hsa-miR-7856-5p, hsa-miR-7977, hsa-miR-8054, hsa-miR-8057, hsa-miR-8085, hsa-miR-8485, hsa-miR-873-5p, hsa-miR-921, hsa-miR-924, hsa-miR-92a-1-5p, hsa-miR-92a-2-5p, hsa-miR-93-3p, hsa-miR-93-5p, hsa-miR-937-5p, hsa-miR-939-3p, hsa-miR-939-5p, hsa-miR-940, hsa-miR-96-5p
